# Bladder-pericyte cell

Organism: Homo sapiens
Source: Harmonizome dataset Tabula Sapiens Gene-Cell Associations
Set type: cell type
Association: gene-cell type associations by differential expression of gene across cell types
Measurement: gene expression by RNA-seq

pericyte cell from bladder associated with CL_0000669 (Tabula Sapiens)

Genes (100):
CH25H, ADRA2A, RGS16, AVPR1A, RERGL, NTRK3, MYH11, SMTN, KCNAB1, NRIP2, FLNA, HEYL, WFDC1, WTIP, CSRP1, SYNM, GRIP2, NFASC, RCAN2, KCNMB1, TAGLN, RASL11A, CACNA1H, RRAD, COX4I2,
GPR20, MYLK, HES4, GADD45B, ACTA2, CDKN1A, CSPG4, DNAJC27, FOXC1, RGS5, ADAMTS1, CAV3, ID4, DSTN, TPM2, PTGIR, AMIGO2, NOTCH3, ADAMTS8, GJA4, NKD1, APOLD1, RRAS, KCNA5, PMP2,
ADAMTS4, SLC6A17, PPP1R14A, CCDC102B, PDGFA, MT1M, CCDC107, SSTR2, MYL9, CALD1, XKR4, PTGER1, DMPK, ITGA7, CARNS1, CASQ2, TTLL7, FOXC2, TGFB3, AOC3, SYNPO2, RASL12, BATF3, S1PR3, CCDC3,
P2RX1, LMOD1, FRZB, CAMK2G, C1QTNF1, DGKG, SMIM10, ANGPT2, LINGO1, PPP1R12C, ADIRF, MAP3K7CL, RAB20, ADRA1D, SBSPON, ITIH5, ACTG2, MSRB3, ITIH3, BRSK2, PPP1R12A, NACAD, TBC1D1, NXPH3, LPP
